Organism: Candida parapsilosis CDC317
Source: Gene Ontology annotations
Aspect: biological process
Evidence codes: IEA electronic annotation; IMP mutant phenotype

Genes annotated directly (2):
- CBK1 (serine/threonine protein kinase): acts upstream of or within, IEA
- OLE1 (stearoyl-CoA 9-desaturase): acts upstream of or within, IMP PMID:20974817

GO term: cellular response to salt stress
Any process that results in a change in state or activity of a cell (in terms of movement, secretion, enzyme production, gene expression, etc.) as a result of a stimulus indicating an increase or decrease in the concentration of salt (particularly but not exclusively sodium and chloride ions) in the environment.
Identifier: GO:0071472
Synonyms: cellular response to ionic osmotic stress; cellular salinity response
Parent terms: is a response to salt stress; is a cellular response to osmotic stress
